asymmetric neuroblast division (GO:0055059)
Caenorhabditis elegans, WormEnrichr library GO Biological Process GeneRIF

Set type: genes linked to the term through PubMed papers that mention both

Genes (16):
egl-5, dsh-2, toe-2, par-2, ham-1, ces-1, mom-5, cnt-2, hlh-14, cwn-1, par-4, nmy-2, tbx-2, lin-32, pig-1, grp-1
